Gene set: PMC5828395-supp Gad.303784.117 Supplemental Table S1 RNA-seq.xlsx-shGAS41-1 Up Genes-id
Species: Homo sapiens
Database: Enrichr library Rummagene signatures
Study: PMC5828395
Set type: gene sets mined from supplementary tables of open-access papers
Resource: https://rummagene.com/

Labelled up (1098):
ABAT, ABCA1, ABCA2, ABCA7, ABCC3, ABCC6, ABLIM2, ABTB1, ABTB2, ACSL5, ACSL6, ACVR1C, ADAM19, ADAMTS10, ADAMTS13, ADAMTS15, ADAMTS7, ADAMTS9, ADAP2, ADGRA2, ADGRB2, ADGRE1, ADHFE1, AFAP1L2, AFF3,
AGRN, AIF1L, ALDH3B1, ALDH8A1, ALDOC, ALOXE3, ALS2CL, AMPD3, AMY1A, AMY1B, AMY1C, AMY2A, AMY2B, ANGPT4, ANGPTL4, ANK1, ANKDD1A, ANKHD1, ANKHD1-EIF4EBP3, ANKRD22, ANKRD29, ANKRD34B, ANKRD46, ANO9, ANPEP,
APH1B, APOBEC3B, APOBEC3D, APOBEC3F, APOBEC3G, APOBEC3H, APOL1, APOL2, APOL3, APOL4, APOL6, AQP11, AQP3, ARHGAP25, ARHGAP26, ARHGDIB, ARHGEF3, ARHGEF4, ARHGEF6, ARL14, ARL4C, ARL6IP5, ARMC12, ARMH1, ARMH4,
ARPP21, ARRDC3, ARRDC4, ARTN, ASAP2, ASB13, ASB2, ASB9, ASPRV1, ASS1, ATG16L2, ATP10D, ATP13A2, ATP2A3, ATP2B4, ATP8A1, ATXN1, AVPR2, B3GNT3, B3GNT5, B4GALNT3, BACH2, BAIAP3, BAMBI, BBC3,
BCAM, BCL2L11, BCL3, BFSP1, BHLHE40, BICDL1, BIK, BIRC3, BMF, BMP1, BMP2, BNIP3L, BSPRY, BTC, BTG2, C1QTNF6, C1S, C8G, C8orf44-SGK3, CA3, CABCOCO1, CACFD1, CACNA1A, CACNA2D2, CACNB3,
CADPS2, CALB2, CAMK1G, CAPN12, CAPN5, CAPRIN2, CARD14, CARF, CASKIN1, CASTOR1, CATSPERE, CATSPERG, CAV2, CCDC146, CCDC149, CCDC154, CCDC17, CCDC69, CCDC87, CCDC92, CCER2, CCL2, CCM2L, CCN3, CCN5,
CCNJL, CD22, CD276, CD82, CD83, CDH1, CDH15, CDK15, CDK18, CDK5R2, CDKL5, CDKN2A, CDKN2B, CDRT4, CDS1, CDS2, CDYL2, CEACAM19, CEMIP2, CEP295NL, CERCAM, CFAP221, CFAP45, CFAP90, CFAP91,
CFAP99, CFP, CHAD, CHGB, CHRD, CHRNB2, CHRNE, CHST11, CHST13, CHST5, CHST6, CILP2, CKMT1A, CKMT1B, CLCN4, CLDN14, CLDN2, CLDN3, CLDN4, CLEC18A, CLEC18B, CLEC18C, CLMN, CLSTN2, CLSTN3,
CLU, CNIH3, CNTFR, COBL, COL11A1, COL13A1, COL16A1, COL17A1, COL18A1, COL1A1, COL4A5, COL6A1, COL6A2, COL6A3, COLEC12, COLQ, COPZ2, CORO2A, CORO2B, CORO6, CORT, CPNE4, CPNE5, CPQ, CREBRF,
CREG1, CRISPLD2, CRMP1, CRY2, CRYAB, CSAD, CSF1, CSF2, CSMD2, CSPG5, CTNNA2, CTSO, CUBN, CXCL16, CXCL5, CXCL6, CXCR3, CXXC4, CXXC5, CYP11A1, CYP1A1, CYP1B1, CYTH4, DAAM1, DAPK2,
DCHS2, DCLK1, DCP2, DCST2, DDIT4, DDO, DDR1, DDX60, DENND1C, DENND2D, DENND6B, DEPP1, DEPTOR, DGCR6, DGCR6L, DHRS3, DHX58, DKK3, DLGAP1, DLL4, DLX5, DMBT1, DMGDH, DNAH1, DNAH10,
DNAH5, DNAI3, DNAJB9, DNALI1, DNER, DNM1, DOC2A, DOCK11, DRAM1, DRAXIN, DTX3L, DTX4, DUSP10, DUSP2, DYNC1I1, EBF4, EBI3, ECM1, EDNRB, EFEMP1, EFHC2, EFNA1, EFR3B, EHD1, ELFN2,
ELMO1, ELN, ELOVL3, EMID1, ENDOD1, ENO4, ENPP5, ENTPD2, ENTPD7, ENTPD8, ENTREP1, EPB41, EPHA10, EPHB2, EPS8L2, ERBB3, ERMAP, ESPN, ESRRB, ESRRG, ETNK2, ETNPPL, EVC, EXOC3L1, F3,
FADS3, FAM117A, FAM131C, FAM167B, FAM229A, FAM3C, FAM43A, FAM78A, FAP, FBLN2, FBLN5, FBXO10, FBXO32, FEZ1, FGF18, FGFR2, FGFR3, FLNB, FLRT3, FLT3, FLVCR2, FMNL3, FNDC1, FNDC4, FNDC5,
FOXD4, FOXD4L1, FOXD4L3, FOXD4L4, FOXD4L5, FOXD4L6, FOXO6, FOXS1, FREM2, FRMPD3, FRY, FSTL4, FSTL5, FUT4, FYB1, GAA, GAB1, GAB3, GALNT12, GALNT4, GALNT6, GARIN2, GBP1, GBP2, GBP3,
GBP5, GDF15, GDPD5, GGT1, GGT2P, GGT3P, GGTLC1, GGTLC2, GGTLC3, GIPC3, GIPR, GJB2, GNAO1, GNG2, GNG7, GNS, GOLGA7B, GPER1, GPR153, GPR156, GPR157, GPR162, GPR35, GPR4, GPR55,
GPR68, GPR87, GPRIN3, GPSM3, GPT, GRAMD1B, GRAMD2B, GRAP2, GREB1L, GRID2IP, GRIK2, GRIN3B, GSAP, GXYLT2, H2AC4, H2AC8, H2BC13, H2BC18, H2BC5, HAP1, HAS3, HBP1, HCN2, HCN4, HEPHL1,
HES2, HID1, HIPK3, HLA-DMB, HMCN1, HMOX1, HOXD1, HPCAL1, HPCAL4, HPX, HRCT1, HSD11B1, HSD11B2, HSD17B3, HSPG2, HTRA1, HYAL1, ICA1, ID2, ID4, IDUA, IFI44, IFIT1, IFIT1B, IFIT2,
IFIT3, IFNAR2, IFNE, IGDCC3, IGDCC4, IGFL2, IGFL3, IGFL4, IGIP, IGLON5, IGSF3, IL15RA, IL17RD, IL1R1, IL1RAP, IL1RAPL1, IL22RA1, IL23A, IL2RG, IL34, IL3RA, IL4I1, IL6R, IL6ST, INKA1,
INPP5J, INSIG1, INSL3, INSYN2A, IQCN, IQSEC3, IRF1, ISM2, ITGA2B, ITGA3, ITGA5, ITGAM, ITGAV, ITGAX, ITGB3, ITGB4, IZUMO4, JAK3, JAZF1, KAZN, KCNB1, KCNH6, KCNH7, KCNJ8, KCNK6,
KCNN1, KCNN3, KCNS3, KCNV1, KCTD21, KDR, KIAA0319L, KIAA0408, KIAA1217, KIF12, KIF17, KLC3, KLHL15, KLHL24, KLHL28, KLHL4, KLRC2, KLRC4, KNDC1, KRT32, KRT7, KRT79, KRT80, KRT81, KRT86,
KSR1, L1CAM, LAMA3, LAMA4, LAMA5, LAMB3, LAMC1, LAMC2, LAMP3, LAPTM5, LARGE2, LAT2, LATS2, LAYN, LBX2, LDAF1, LDHD, LDLRAD2, LFNG, LGALS3, LGALS3BP, LGALS4, LGI2, LGI3, LGSN,
LIMD2, LIMK1, LIPA, LIPH, LLGL2, LMBR1L, LMTK1, LMTK3, LOXL2, LOXL4, LRAT, LRP1, LRP1B, LRRC17, LRRC36, LRRC39, LRRC75A, LRRC75B, LRRN1, LTB, LTBP1, LTBP2, LTK, LYNX1, LYNX1-SLURP2,
LYPD3, LYRM9, LYST, LZTS3, MAGI1, MAMLD1, MAN2B1, MAN2B2, MAPK13, MAPK15, MAT1A, MATN2, MBNL2, MCAM, MCF2L, MDGA1, ME3, MEGF10, MEGF11, MEGF6, MEGF8, MEIS3, MEIS3P1, MEIS3P2, MELTF,
MEX3B, MFAP2, MGAT4A, MGAT5B, MGP, MICALL2, MILR1, MINK1, MISP, MKNK2, MLYCD, MMP11, MMP15, MMP17, MMP2, MMP24, MMP9, MMRN2, MOB3C, MPL, MPZ, MRC2, MROH7, MSC, MSRB2,
MT1X, MT2A, MUC15, MXD4, MYH14, MYL4, MYLIP, MYLK, MYO15B, MYO5B, MYO7A, MYO7B, MYOM1, MYRF, MYRFL, NAALADL2, NAP1L2, NAV1, NCKAP1L, NEBL, NECTIN1, NEURL3, NFAM1, NFKBIA, NGEF,
NGFR, NHSL2, NHSL3, NID1, NID2, NINJ2, NKX2-1, NKX3-1, NLGN3, NLRC5, NLRP1, NNAT, NOL4L, NOTCH3, NOVA2, NOXA1, NPTXR, NR1D2, NR2E1, NR4A2, NR5A2, NR6A1, NRBP1, NRBP2, NRCAM,
NRG3, NRTN, NTN5, NTNG2, NWD1, NXNL2, NXPH4, NYNRIN, OAF, OBSCN, OCA2, OGDHL, OLFM2, OLFML2A, OLFML2B, OR6C70, ORAI3, OSBPL5, OTUB2, OVGP1, P2RX4, P2RX6, P4HA2, P4HA3, PADI3,
PAG1, PALM3, PAPLN, PAPPA, PAPPA2, PAQR6, PAQR8, PARP10, PBX1, PBXIP1, PC, PCDH1, PCDH12, PCDHAC1, PCDHAC2, PCDHGA4, PCDHGA5, PCDHGB1, PCDHGB4, PCDHGB7, PCDHGC4, PCDHGC5, PCED1B, PCTP, PDCD4,
PDE2A, PDE3A, PDE6G, PDGFRB, PDIA2, PDP1, PERM1, PHKG1, PHLPP2, PHYHIP, PI15, PI16, PIERCE2, PIGZ, PIK3IP1, PIK3R3, PILRB, PIP5KL1, PKDCC, PLA2G4C, PLA2G7, PLA2R1, PLAC9, PLAU, PLB1,
PLCG2, PLCL1, PLEK2, PLEKHB1, PLEKHH1, PLEKHN1, PLIN4, PLIN5, PLK2, PLLP, PLPP4, PLSCR4, PLXNA1, PMEPA1, PNMA2, PNRC1, POC1B-GALNT4, POLN, PPARA, PPFIBP2, PPL, PPM1H, PPM1L, PPP4R4, PRKN,
PRLR, PRND, PROS1, PRSS22, PRSS23, PRSS35, PSAP, PSD4, PSMB9, PTGDS, PTGER3, PTGES, PTGFR, PTPRJ, PTPRM, PTPRN, PTPRO, PTPRS, PTPRU, PTRHD1, PURG, PXK, PYROXD2, QRICH2, RAB11FIP4,
RAB26, RAB27B, RAB6B, RAB9B, RAC2, RAET1E, RAET1G, RAET1L, RAI2, RALGDS, RAPGEF2, RAPGEFL1, RASA2, RASA4, RASA4B, RASD2, RASGRF1, RASL10A, RASSF2, RASSF4, RCAN2, RCSD1, RECK, REEP6, RELN,
REPS2, RETREG1, RGL3, RGS11, RHBDF1, RHOB, RHPN1, RIN2, RMND5A, RNASEL, RNASET2, RND2, RNF128, RNF24, RNF38, RNF43, ROR1, RORA, RRAD, S100A10, S100A2, S100A3, S100A4, SAA1, SAA2,
SAMD9L, SARDH, SCARF1, SCG5, SCIN, SCN1B, SCN4A, SCN9A, SCNN1B, SCNN1G, SCUBE3, SDC2, SDC3, SEL1L3, SEMA3F, SEMA4B, SEMA4G, SEMA6D, SEMA7A, SEPTIN12, SEPTIN4, SEPTIN6, SERPINA1, SERPINA10, SERPINA5,
SERPINA6, SERPIND1, SERPING1, SERTM2, SESN3, SGK3, SGSM1, SH2D3C, SH3BGRL3, SHANK1, SHBG, SHFL, SHISA4, SIGLEC15, SIRT4, SLAMF8, SLC12A7, SLC17A7, SLC22A17, SLC22A4, SLC26A1, SLC26A4, SLC27A1, SLC29A3, SLC29A4,
SLC2A14, SLC2A3, SLC37A1, SLC40A1, SLC43A1, SLC44A3, SLC44A5, SLC45A1, SLC46A3, SLC67A1, SLC6A3, SLC7A10, SLC7A9, SLC8A2, SLC9A3, SLCO2B1, SLIT3, SLITRK3, SMAD3, SMAD6, SMAD7, SMIM1, SMIM10, SMIM10L2A, SMIM10L2B,
SMIM14, SMOC1, SMPDL3B, SNAI3, SNAP91, SNCAIP, SNCG, SNED1, SNN, SNPH, SOCS1, SORBS1, SORL1, SOX5, SP100, SPARC, SPATC1, SPINT1, SPNS3, SPOCK3, SPTBN5, SQOR, SQSTM1, SRGAP3, SSH1,
ST3GAL3, ST6GAL1, ST6GALNAC2, STAB1, STAC2, STAT4, STC1, STK32A, STK40, STON1, STON1-GTF2A1L, STOX1, STRA6, SULF1, SUSD1, SUSD3, SVIL, SYN1, SYN2, SYNC, SYNM, SYPL2, SYTL5, TAMALIN, TAPBPL,
TAS1R3, TAS2R10, TBC1D9, TCP11L2, TENT5C, TESK2, TESMIN, TEX22, TGFBI, TGFBR2, TGFBR3, TGM5, THEMIS2, THSD7A, TIE1, TIPE3, TJP3, TLL2, TLR1, TLR3, TLR5, TMC7, TMC8, TMEM108, TMEM130,
TMEM132A, TMEM150C, TMEM151A, TMEM163, TMEM169, TMEM178A, TMEM229B, TMEM37, TMEM40, TMEM53, TMEM59L, TMEM63C, TMEM86A, TMEM92, TMOD1, TMOD2, TNC, TNFAIP2, TNFRSF1B, TNFRSF21, TNFRSF9, TNFSF15, TNFSF4, TNIK, TNRC6A,
TNXA, TNXB, TOX2, TP53INP1, TPBGL, TPPP, TPPP3, TRAF1, TRANK1, TRIB2, TRIM2, TRIM50, TRIM55, TRIOBP, TRPM4, TRPM8, TSC22D3, TSHZ2, TSNAXIP1, TSPAN1, TSPAN15, TSPEAR, TST, TTC39A, TTC9,
TTC9B, TTLL1, TTYH1, TUBA4A, TXK, UAP1L1, UBA7, UBE2L6, UNC13D, UNC5B, UNC5C, UNC79, UNC93B1, UPK1A, UPK2, VASN, VAT1L, VAV1, VCAM1, VDR, VLDLR, VMAC, VSIR, VWA1, VWA7,
WDR38, WIPI1, WNT4, WNT6, XDH, XKR7, YOD1, YPEL1, YPEL2, ZBTB20, ZBTB5, ZDHHC1, ZDHHC11, ZDHHC11B, ZFHX2, ZMYND15, ZNF385A, ZNF385C, ZNF467, ZNF469, ZNF880, ZNFX1, ZSWIM4
